Organism: Mus musculus
Source: Mouse Genome Informatics, Mammalian Phenotype annotations of single-gene genotypes

Genes whose perturbation gives this phenotype (39):
- Actn4 (actinin alpha 4): Actn4<tm1Mrpk>/Actn4<tm1Mrpk> PMID:12782671; Actn4<tm1.1Mrpk>/Actn4<tm1.1Mrpk> PMID:15208719
- Ampd2 (adenosine monophosphate deaminase 2): Ampd2<tm1Tm>/Ampd2<tm1Tm> PMID:22212473
- Bcl2 (B cell leukemia/lymphoma 2): Bcl2<tm1Dlo>/Bcl2<tm1Dlo> PMID:9794553
- Cd151 (CD151 antigen): Cd151<tm1Nki>/Cd151<tm1Nki> PMID:17015618; Cd151<tm1Lka>/Cd151<tm1Lka> PMID:18787104
- Clec2h (C-type lectin domain family 2, member h): Clec2h<tm1.1Apma>/Clec2h<tm1.1Apma> PMID:35318366
- Clic5 (chloride intracellular channel 5): Clic5<jbg>/Clic5<jbg> PMID:20335315
- Col17a1 (collagen, type XVII, alpha 1): Col17a1<tm1Tiin>/Col17a1<tm1Tiin> PMID:22457199
- Col18a1 (collagen, type XVIII, alpha 1): Col18a1<tm1Hms>/Col18a1<tm1Hms> PMID:21193414; Col18a1<tm2Pih>/Col18a1<tm2Pih> PMID:21193414
- Col4a1 (collagen, type IV, alpha 1): Col4a1<tm1.1Ics>/Col4a1<tm1.1Ics> PMID:26260163
- Col4a3 (collagen, type IV, alpha 3): Col4a3<tm1Dec>/Col4a3<tm1Dec> PMID:8956999; Col4a3<tm1.1Rkl>/Col4a3<+> PMID:20847057; Col4a3<tm1Dec>/Col4a3<tm1Dec> PMID:20847057
- Col4a4 (collagen, type IV, alpha 4): Col4a4<bwk>/Col4a4<bwk> PMID:24522496; Col4a4<m1H>/Col4a4<m1H> PMID:31892712
- Col4a5 (collagen, type IV, alpha 5): Col4a5<tm1Yseg>/Y PMID:15153557; Col4a5<em1Keha>/Y PMID:30582011
- Crim1 (cysteine rich transmembrane BMP regulator 1): Crim1<Gt(KST264)Byg>/Crim1<Gt(KST264)Byg> PMID:17460146
- Fas (Fas cell surface death receptor): Fas<lpr>/Fas<lpr> PMID:17142777
- Gne (glucosamine (UDP-N-acetyl)-2-epimerase/N-acetylmannosamine kinase): Gne<tm1Dar>/Gne<tm1Dar> PMID:17549255; Gne<tm1.1Masn>/Gne<tm1.1Masn> PMID:22253810
- Gprc5a (G protein-coupled receptor, family C, group 5, member A): Gprc5a<em1Jaap>/Gprc5a<em1Jaap> PMID:29636387
- Grm1 (glutamate receptor, metabotropic 1): Grm1<crv4>/Grm1<crv4> PMID:21356376; Grm1<crv4>/Grm1<+> PMID:21356376
- Gstk1 (glutathione S-transferase kappa 1): Gstk1<tm1Pgb>/Gstk1<tm1Pgb> PMID:21826057
- Gt(ROSA)26Sor (gene trap ROSA 26, Philippe Soriano): Gt(ROSA)26Sor<tm3(tetO-Mir193)Arte>/Gt(ROSA)26Sor<+> PMID:23502960; Gt(ROSA)26Sor<tm3(tetO-Mir193)Arte>/Gt(ROSA)26Sor<tm3(tetO-Mir193)Arte> PMID:23502960
- Hprt1 (hypoxanthine phosphoribosyltransferase 1): Hprt1<tm1(Nphs1-CMIP)Dsah>/Hprt1<+> PMID:20484117
- Itga1 (integrin alpha 1): Itga1<tm1Gdnr>/Itga1<tm1Gdnr> PMID:15277235
- Itsn2 (intersectin 2): Itsn2<tm1Kure>/Itsn2<tm1Kure> PMID:29773874
- Mafb (MAF bZIP transcription factor B): Mafb<em1Staka>/Mafb<em1Staka> PMID:30369533
- Magi2 (membrane associated guanylate kinase, WW and PDZ domain containing 2): Magi2<tm1Key>/Magi2<tm1Key> PMID:25271328
- Mpv17 (MpV17 mitochondrial inner membrane protein): Mpv17/Mpv17 PMID:10233845
- Myh9 (myosin, heavy polypeptide 9, non-muscle): Myh9<tm1.1Dash>/Myh9<+> PMID:23976996
- Myo1e (myosin IE): Myo1e<tm1.1Flv>/Myo1e<tm1.1Flv> PMID:19005011; Myo1e<tm1.1Flv>/Myo1e<tm1.1Flv> PMID:22811491
- Myo9a (myosin IXa): Myo9a<em1Atuf>/Myo9a<em1Atuf> PMID:33412162; Myo9a<em1Atuf>/Myo9a<+> PMID:33412162
- Nphs1 (nephrosis 1, nephrin): Nphs1<tm1Ktry>/Nphs1<tm1Ktry> PMID:11136707
- Nphs2 (nephrosis 2, podocin): Nphs2<tm1Antc>/Nphs2<tm1Antc> PMID:14701729; Nphs2<tm2.1Antc>/Nphs2<tm2.1Antc> PMID:18288100
- Pdss2 (prenyl (solanesyl) diphosphate synthase, subunit 2): Pdss2<kd>/Pdss2<kd> PMID:16120817
- Pik3c2a (phosphatidylinositol-4-phosphate 3-kinase catalytic subunit type 2 alpha): Pik3c2a<Gt(OST288105)Lex>/Pik3c2a<Gt(OST288105)Lex> PMID:20974805
- Rhpn1 (rhophilin, Rho GTPase binding protein 1): Rhpn1<tm1Ktry>/Rhpn1<tm1Ktry> PMID:25071083
- Rrm2b (ribonucleotide reductase M2 B (TP53 inducible)): Rrm2b<Gt(OST85254)Lex>/Rrm2b<Gt(OST85254)Lex> PMID:15723268
- Sgpl1 (sphingosine phosphate lyase 1): Sgpl1<Gt(ROSA)78Sor>/Sgpl1<Gt(ROSA)78Sor> PMID:28165339
- Tnfaip2 (tumor necrosis factor, alpha-induced protein 2): Tnfaip2<tm1.1Ohno>/Tnfaip2<tm1.1Ohno> PMID:33722931
- urehr1: urehr1/urehr1 PMID:17264314
- Wt1 (WT1 transcription factor): Wt1<tm1Vih>/Wt1<+> PMID:15509792
- Wtip (WT1 interacting protein): Wtip<Gt(XH617)Byg>/Wtip<+> PMID:35862649

Phenotype: podocyte foot process effacement
a podocyte reaction to injury or damage characterized by flattening of foot processes due to gradual simplification of the interdigitating foot process; the whole podocyte looks flat due to retraction, widening, and shortening of the processes of each podocyte while the frequency of filtration slits is reduced, giving the appearance of a continuous cytoplasmic sheet covering the glomerular basement membrane
Identifier: MP:0008140
Parent terms: is a abnormal podocyte foot process morphology
